GO term: glycerol catabolic process
Species: Nakaseomyces glabratus CBS 138
Database: Gene Ontology annotations
Description: The chemical reactions and pathways resulting in the breakdown of glycerol, 1,2,3-propanetriol, a sweet, hygroscopic, viscous liquid, widely distributed in nature as a constituent of many lipids.
Identifier: GO:0019563
Synonyms: glycerol breakdown; glycerol catabolism; glycerol degradation
Parent terms: is a glycerol metabolic process; is a alditol catabolic process
Aspect: biological process
Evidence codes: IEA electronic annotation

Genes annotated directly (1):
- CAGL0L11374g: acts upstream of or within, IEA
